Organism: Homo sapiens
Source: Enrichr library DisGeNET
Set type: genes associated with a disease
Resource: https://www.disgenet.org

Genes (18):
TFPI2, PDLIM7, VEGFA, CAV1, DCT, TYRP1, MITF, RAB7B, IFNB1, BRAF, PMEL, HIF1A, NQO1, PTH, RAB7A, CTSB, RAB8A, TYR

Gene set: Melanoma, Amelanotic
